Organism: Homo sapiens
Source: ChEA3 tissue library, pancreas
Content: genes co-expressed with the factor in samples of this tissue

Co-expressed genes (300):
NR1H2, RRAS, PIM3, CBX4, UBALD2, ZNF865, DVL1, CTU1, CNOT12, CCDC9, SKI, AP2A1, NIBAN2, CIC, PPP1R9B, GNA15, SIPA1, PRR12, ZNF213, SCAF1, ZBTB7B, SLC2A4RG, RARA, NCOR2, CELSR1,
HMG20B, SBNO2, EHBP1L1, TRIM29, ELL, FBRS, SDC1, CSNK1G2, CH507-42P11.8, PPP6R1, TBC1D10B, CPTP, TRIM47, OGFR, TNIP2, A4GALT, AXIN1, SLC10A3, ZNF598, FKBP8, EVA1B, NOP53, MAP3K6, CLIC3, BCL3,
GRK2, MED15, HSF1, PTPRU, POLRMT, PLEKHF1, MFSD12, ERF, USF2, MAP3K11, SHARPIN, TMUB1, PRICKLE3, TRABD, BTBD2, ZNF579, IRX3, TMEM250, PLEKHH3, METRNL, LTBP4, NELFB, SLC75A1, GPC1, PHLDA3,
WDR24, INTS1, EFHD2, CDIPT, RNF126, MRTFA, TBC1D10A, TTC7A, ZNF524, CTDSP1, TSC22D4, LRFN4, PANX2, MAP7D1, MYO9B, PML, ZFP36, REXO1, OSBPL5, SH2B2, AGRN, ZBTB7A, SH3GL1, CTB-60B18.22, FAM110A,
PLXNB2, ZYX, SF3A2, XYLT2, IER5, TRIOBP, SH3BP2, NBL1, FBXW5, NTF4, SHB, SIX5, BBC3, SAMD1, LMF2, ZGPAT, RFX1, LAMA5, CENPB, RNPEPL1, EHD2, STK11, MMP17, NAB2, STRN4,
EVI5L, JAG2, ZNF628, SELENOO, ALDH16A1, RARG, FAM89B, ESRRA, LMTK3, EPN1, MICALL1, RXRA, GIPC1, CSNK1E, AGAP3, GAS2L1, RHBDF2, ZNF574, FAM3A, LIPE, MARK2, PKP3, UNC93B1, TRMT2A, GNAI2,
FZR1, DPP9, PRR7, SCRIB, MIER2, CCDC61, NOTCH1, SACK1H, SSH3, NDE1, PKN1, ABHD17A, CSK, NOD2, RP11-1212A22.1, GSDMD, SART1, TNS4, RBCK1, MAP2K7, PIGQ, DHX34, MNT, ANAPC2, PFKL,
ATG2A, GJD3, MIB2, SH3BP1, IMPDH1, PODNL1, XAB2, ARRDC2, SH3TC1, PITPNM1, ANKRD9, EGLN2, BCAR1, RAB3IL1, PMEPA1, MVP, CARD19, SEPTIN9, EML3, RAI1, SHKBP1, JUP, PTPRE, SPNS1, SDF4,
ITGA3, IKBKG, NFKB2, ARAP1, RHOT2, WASF2, ARHGDIA, TBC1D17, KCNN4, NAPRT, TRIP10, MXRA8, TNK2, INAFM1, BRAT1, DMWD, NUP62, TNRC18, TUT1, DENND3, KRT16, MAP1S, UBALD1, CGB7, SUN2,
KLHL17, LTBR, ZDHHC8, TBC1D2, PLEC, NADK, PKD1P1, PWWP2B, RIN3, HAGHL, DHX58, ZNF787, SFN, FNDC10, CITED4, DUS1L, SLC39A13, RFNG, LRRC14, TAFAZZIN, NHERF2, SAMD10, SEMA3F, KIAA2013, FLYWCH1,
HPCAL1, GPR153, TRAF7, KRT17P2, SMOX, R3HDM4, PIM1, FBXL19, MBD3, MED25, ARAP3, CLCN7, DNASE1L1, TRADD, KIAA0930, TLNRD1, MKNK2, WDR81, ZC3H3, KRT17, SLC16A3, CAPN10, PIP5K1C, COMT, CCDC85B,
FIZ1, CACTIN, SBF1, ABTB1, TRIM8, ZNF205, LAMB3, TLE3, TRPV4, RGS14, SOCS3, PLK3, IFI16, PEX10, NDOR1, PRKD2, PKD1P6, DDIT4, KMT2B, RUNX1, VPS37B, PDLIM4, ADAM15, LIMK1, SLC1A5

Transcription factor: CEBPB (CCAAT enhancer binding protein beta)
